Organism: Homo sapiens
Source: Harmonizome dataset NURSA Protein Complexes
Set type: protein complex
Association: protein-protein complex associations by identification of protein in complex recovered using IP-MS
Measurement: protein complex by immuno-precipitation followed by mass spectrometry

Genes (240):
RGS14, ANLN, RBBP7, HSPA8, KPNA2, ARHGAP17, VPS53, SLTM, RBM25, SEC16A, GTPBP2, CHMP2A, ACTG2, CNOT1, KPNA1, NDRG1, KCNG3, GAPDH, TRIP13, DCD, MIDEAS, TANC1, FHL3, TUBB, CHD8,
LMNA, EEF1A2, IQGAP1, SRSF7, KIF23, EIF4A3, CCT8, SRRM2, RBM14, BLM, SYMPK, TOP2B, EHD4, RPRD2, MLH1, NOLC1, HNRNPK, DMAP1, GNL3, LDHA, SMARCB1, HSPB1, CAB39, DDX46, GPSM1,
ACTG1, RPA2, RAD50, IPO5, ENOX2, HSPA1L, SF3B1, PTBP2, DCTN1, U2SURP, AP3B1, NUP50, CLASP2, DNM2, EIF4A2, DDX52, CCT4, RFC2, PCBP1, DSP, NSUN5, HNRNPU, HSPA2, HNRNPM, NELFCD,
CARD10, QKI, PCBP3, RBM39, SLX9, U2AF1, SETDB1, CEP290, HLTF, ELF2, UBA52, TFIP11, WTAP, TRIM6-TRIM34, API5, IGF2BP2, CHD5, TRIM28, RFC5, SNRNP200, TUBA1C, CDK3, TUBB2A, SNPH, RUVBL2,
COPA, RPA1, GTF2IRD2B, INTS1, NUP107, EEF1A1, ARL14EP, RANGAP1, XRCC6, SMARCAD1, COPS4, GTF2IRD1, DHX15, GTF3C5, SAR1A, CKAP5, PARP1, MSH6, APOBEC2, FHL2, CSPG4, LDHB, TARDBP, SEPTIN7, NUMA1,
RAF1, HNRNPF, STK25, SMC1A, SCAF8, HSP90AB1, PCBP2, HDAC1, TUBA3E, RCC1, TUBB4B, XPO4, DDX3X, KIFC1, RUVBL1, TOP2A, SCRIB, ARFGAP3, HTATSF1, SF3A1, PDCD10, SMARCC2, PIAS2, PTBP1, CUL4A,
NPM1, SF3B3, POLR1E, SMAD7, MTREX, PSMD14, DDX39A, LAMB3, KIF11, NUP153, KPNB1, KHDRBS1, FASN, AMBRA1, WRNIP1, FUBP3, SMARCA4, TUT1, DEK, KIF20A, ARSJ, POLR1C, KHDC4, AHNAK, HSPA5,
HSPA1B, KIF2C, RBBP5, PICALM, FTHL17, RAVER1, RPF1, RFC1, CLASP1, HSPA6, NUP133, RACGAP1, RPL24, HSP90B1, RFC4, GTF2I, TUBB6, RBM10, RFC3, KHSRP, SEPTIN9, KIF22, DDX5, ACTL6A, ATP10A,
GJD2, GFPT2, ORC1, EIF4E2, PRKDC, HSP90AA1, ARFGAP2, MKI67, RIF1, MATR3, TPR, POLDIP3, CCAR2, ATF7IP, SMC3, DDX17, CHTF18, ATG3, MOB1A, DDX3Y, RPLP0, SEPTIN2, SYNE2, ZC3H11A, KANSL1,
HCFC1, DDX47, DNAH2, DIAPH3, TPX2, CCT7, PUF60, HDLBP, EIF4A1, EGR2, GATAD2B, ZNF568, TTC24, DDX56, MAD1L1

Set: BL1550 (HIPK2)
